Organism: Schizosaccharomyces pombe
Source: Gene Ontology annotations
Aspect: biological process
Evidence codes: ISO sequence orthology

Genes annotated directly (1):
- SPOM_SPAC6F6.13C (uncharacterized protein): involved in, ISO

GO term: clathrin-coated vesicle cargo loading
Formation of a macromolecular complex between the cytoplasmic coat proteins on clathrin-coated vesicles and proteins and/or lipoproteins that are going to be transported by a vesicle.
Identifier: GO:0035652
Synonyms: cargo loading into clathrin-coated vesicle
Parent terms: is a vesicle cargo loading
